# plasma membrane copper ion transport

Organism: Bos taurus
Source: Gene Ontology annotations
Aspect: biological process
Evidence codes: IEA electronic annotation

The directed movement of copper ions across the plasma membrane.

Genes annotated directly (1):
- SLC31A1 (solute carrier family 31 member 1): involved in, IEA

Identifier: GO:0015679
Synonyms: plasma membrane copper transport
Parent terms: is a copper ion transmembrane transport
